Organism: Gallus gallus
Source: miEAA, miRBase Chromosomes mature

microRNAs (4):
- gga-miR-122-3p
- gga-miR-122b-5p
- gga-miR-122-5p
- gga-miR-122b-3p

microRNA set: KQ759512.1
